# adenylate cyclase activity

Organism: Homo sapiens
Source: Gene Ontology annotations
Aspect: molecular function
Evidence codes: EXP inferred from experiment; IBA biological aspect of ancestor; IDA direct assay; IEA electronic annotation; IMP mutant phenotype; ISS sequence or structural similarity; NAS non-traceable author statement; TAS traceable author statement

Catalysis of the reaction: ATP = 3',5'-cyclic AMP + diphosphate.

Genes annotated directly (11):
- ADCY8 (adenylate cyclase 8): enables, TAS PMID:8076676; TAS; IEA; ISS; 1 more
- ADCY1 (adenylate cyclase 1): enables, TAS; IEA; ISS; IBA
- ADCY4 (adenylate cyclase 4): enables, TAS; IEA; ISS; IBA
- ADCY5 (adenylate cyclase 5): enables, IDA PMID:15385642; IDA PMID:24700542; IMP PMID:24740569; EXP PMID:26206488; 3 more
- ADCY9 (adenylate cyclase 9): enables, EXP PMID:10987815; EXP PMID:12972952; EXP PMID:15879435; IDA PMID:9628827; 4 more
- ADCY2 (adenylate cyclase 2): enables, NAS PMID:1427768; EXP PMID:15385642; TAS; IEA; 2 more
- ADCY7 (adenylate cyclase 7): enables, IDA PMID:11113152; IDA PMID:17760784; IMP PMID:18541530; IMP PMID:23178822; 5 more
- ADCY6 (adenylate cyclase 6): enables, EXP PMID:17110384; IDA PMID:17916776; IDA PMID:18403039; IDA PMID:23842570; 3 more
- GUCY1B1 (guanylate cyclase 1 soluble subunit beta 1): contributes to, IEA
- ADCY3 (adenylate cyclase 3): enables, TAS PMID:9920776; TAS; IEA; ISS; 1 more
- ADCY10 (adenylate cyclase 10): enables, IDA PMID:12609998; IDA PMID:15659711; EXP PMID:24567411; EXP PMID:24616449; 5 more

Identifier: GO:0004016
Synonyms: adenylyl cyclase activity
Parent terms: is a cyclase activity; is a phosphorus-oxygen lyase activity
Child terms with annotated genes: calcium- and calmodulin-responsive adenylate cyclase activity (2)
